lens development in camera-type eye
Bos taurus, Gene Ontology annotations

The process whose specific outcome is the progression of the lens over time, from its formation to the mature structure. The lens is a transparent structure in the eye through which light is focused onto the retina. An example of this process is found in Mus musculus.

Identifier: GO:0002088
Synonyms: lens development; lens development in camera-style eye
Parent terms: is a animal gross anatomical part developmental process; part of camera-type eye development
Child terms with annotated genes: lens morphogenesis in camera-type eye (7); lens fiber cell differentiation (12)
Aspect: biological process
Evidence codes: IBA biological aspect of ancestor; IEA electronic annotation; ISS sequence or structural similarity

Genes annotated directly (1):
- MED1 (mediator complex subunit 1): involved in, ISS; IEA

Genes annotated directly: involved in, IEA (4):
FOXE3, PITX3, PROX1, SIX3

Genes annotated directly: involved in, IBA (14):
- CRYAA (crystallin alpha A)
- CRYBA1 (crystallin beta A1)
- CRYBA2 (crystallin beta A2)
- CRYBA4 (crystallin beta A4)
- CRYBB1 (crystallin beta B1)
- CRYBB2 (crystallin beta B2)
- CRYBB3 (crystallin beta B3)
- CRYBG3 (crystallin beta-gamma domain containing 3)
- CRYGA (crystallin, gamma A)
- CRYGB (crystallin gamma B)
- CRYGC (crystallin gamma C)
- CRYGD (crystallin gamma D)
- CRYGS (crystallin gamma S)
- LOC538688 (gamma-crystallin F)

Further genes annotated to more specific terms (11):
- A0A3Q1MI16
- ATF4 (activating transcription factor 4)
- BFSP1 (beaded filament structural protein 1)
- HIPK2 (homeodomain interacting protein kinase 2)
- LCTL (lactase like)
- MAF (MAF bZIP transcription factor)
- NF2 (NF2, moesin-ezrin-radixin like (MERLIN) tumor suppressor)
- PLA2G16 (phospholipase A2, group XVI)
- PROX2 (prospero homeobox 2)
- TDRD7 (tudor domain containing 7)
- TMOD1 (tropomodulin 1)
